Organism: Mus musculus
Source: MSigDB 2026.2.Mm, GO molecular function

Members (412):
Abca1, Abca12, Abca13, Abca14, Abca15, Abca16, Abca17, Abca2, Abca3, Abca4, Abca5, Abca6, Abca7, Abca8a, Abca8b, Abca9, Abcb10, Abcb11, Abcb1a, Abcb1b, Abcb4, Abcb5, Abcb6, Abcb7, Abcb8,
Abcb9, Abcc1, Abcc10, Abcc12, Abcc2, Abcc3, Abcc4, Abcc5, Abcc6, Abcc8, Abcc9, Abcd1, Abcd2, Abcd3, Abcd4, Abcg1, Abcg2, Abcg3, Abcg4, Abcg5, Abcg8, Ank, Anxa5, Atp12a, Atp13a1,
Atp13a2, Atp13a3, Atp13a4, Atp13a5, Atp1a1, Atp1a2, Atp1a3, Atp1a4, Atp1b1, Atp1b2, Atp1b3, Atp2a1, Atp2a2, Atp2a3, Atp2b1, Atp2b2, Atp2b3, Atp2b4, Atp2c1, Atp2c2, Atp4a, Atp4b, Atp5f1b, Atp5f1e, Atp5mg,
Atp6v0a1, Atp6v0a2, Atp6v0a4, Atp6v0b, Atp6v0c, Atp6v0d1, Atp6v0d2, Atp6v0e, Atp6v0e2, Atp6v1a, Atp6v1b1, Atp6v1b2, Atp6v1c1, Atp6v1c2, Atp6v1d, Atp6v1e1, Atp6v1e2, Atp6v1f, Atp6v1g1, Atp6v1g2, Atp6v1g3, Atp6v1h, Atp7a, Atp7b, Cdh17,
Cftr, Chp1, Chp2, Clcn3, Clcn4, Clcn7, Cox4i2, Cox5a, Cox7a1, Cpox, Ctns, Cyb561, Cyb561a3, Cyb561d1, Cyb561d2, Cybrd1, Cyc1, Ghitm, Ipo8, Kcnj11, Kcnj8, Letm1, Lmbrd1, Mcu, Mfsd1,
Mfsd12, Mfsd2a, Mfsd2b, Mfsd4b5, mt-Co1, mt-Co2, mt-Co3, mt-Cytb, mt-Nd1, mt-Nd2, mt-Nd3, mt-Nd4, mt-Nd4l, mt-Nd5, mt-Nd6, Ndufa10, Ndufa2, Ndufb7, Ndufs1, Ndufs2, Ndufs3, Ndufs4, Ndufs7, Ndufs8, Ndufv1,
Ndufv2, Nnt, Ralbp1, Slc10a1, Slc10a2, Slc10a3, Slc10a4, Slc10a5, Slc10a6, Slc11a1, Slc11a2, Slc12a1, Slc12a2, Slc12a3, Slc12a4, Slc12a5, Slc12a6, Slc12a7, Slc12a8, Slc12a9, Slc13a1, Slc13a2, Slc13a3, Slc13a4, Slc13a5,
Slc15a1, Slc15a2, Slc15a4, Slc16a1, Slc16a10, Slc16a12, Slc16a2, Slc16a3, Slc16a7, Slc17a1, Slc17a2, Slc17a3, Slc17a4, Slc17a5, Slc17a6, Slc17a7, Slc17a8, Slc17a9, Slc18a1, Slc18a2, Slc18a3, Slc18b1, Slc19a1, Slc1a1, Slc1a2,
Slc1a3, Slc1a4, Slc1a5, Slc1a6, Slc1a7, Slc20a1, Slc20a2, Slc22a1, Slc22a19, Slc22a2, Slc22a26, Slc22a27, Slc22a28, Slc22a29, Slc22a3, Slc22a30, Slc22a6, Slc22a7, Slc22a8, Slc23a1, Slc23a2, Slc24a1, Slc24a2, Slc24a3, Slc24a4,
Slc24a5, Slc25a1, Slc25a10, Slc25a11, Slc25a12, Slc25a13, Slc25a14, Slc25a15, Slc25a16, Slc25a18, Slc25a2, Slc25a20, Slc25a22, Slc25a23, Slc25a24, Slc25a25, Slc25a26, Slc25a29, Slc25a3, Slc25a30, Slc25a31, Slc25a4, Slc25a41, Slc25a42, Slc25a5,
Slc26a1, Slc26a11, Slc26a2, Slc26a3, Slc26a4, Slc26a5, Slc26a6, Slc26a7, Slc26a8, Slc26a9, Slc28a1, Slc28a2, Slc28a2b, Slc28a3, Slc29a1, Slc29a3, Slc29a4, Slc2a13, Slc2a4, Slc2a8, Slc30a1, Slc30a10, Slc30a2, Slc30a3, Slc30a5,
Slc30a8, Slc30a9, Slc32a1, Slc34a1, Slc34a2, Slc34a3, Slc35a1, Slc35b1, Slc35c1, Slc35c2, Slc35d1, Slc35d2, Slc35d3, Slc35e1, Slc35e2, Slc35e3, Slc35e4, Slc36a1, Slc36a2, Slc36a3, Slc37a1, Slc37a2, Slc37a4, Slc38a1, Slc38a2,
Slc38a3, Slc38a4, Slc38a5, Slc38a7, Slc39a10, Slc39a12, Slc39a14, Slc39a4, Slc39a5, Slc39a6, Slc39a8, Slc41a1, Slc41a3, Slc45a1, Slc45a2, Slc45a3, Slc45a4, Slc46a1, Slc47a1, Slc47a2, Slc4a1, Slc4a10, Slc4a11, Slc4a2, Slc4a3,
Slc4a4, Slc4a5, Slc4a7, Slc4a8, Slc4a9, Slc5a1, Slc5a10, Slc5a11, Slc5a12, Slc5a2, Slc5a3, Slc5a4a, Slc5a4b, Slc5a5, Slc5a6, Slc5a7, Slc5a8, Slc5a9, Slc6a1, Slc6a11, Slc6a12, Slc6a13, Slc6a14, Slc6a15, Slc6a17,
Slc6a18, Slc6a19, Slc6a2, Slc6a20a, Slc6a20b, Slc6a3, Slc6a4, Slc6a5, Slc6a6, Slc6a7, Slc6a8, Slc6a9, Slc7a11, Slc7a5, Slc7a6, Slc7a8, Slc7a9, Slc8a1, Slc8a2, Slc8a3, Slc8b1, Slc9a1, Slc9a2, Slc9a3, Slc9a4,
Slc9a5, Slc9a6, Slc9a7, Slc9a8, Slc9a9, Slc9b1, Slc9b2, Slc9c1, Slco1a1, Slco1a4, Slco1a5, Slco1a6, Slco1a7, Slco1a8, Slco1b2, Slco1c1, Slco2a1, Slco2b1, Slco3a1, Slco4a1, Slco4c1, Slco5a1, Slco6c1, Spns1, Surf1,
Tap1, Tap2, Tcirg1, Tmco3, Tmem241, Tmem65, Tmem94, Tomm20, Ucp2, Uqcrfs1, Uqcrh, Xpr1

Gene set: GOMF_ACTIVE_TRANSMEMBRANE_TRANSPORTER_ACTIVITY
active transmembrane transporter activity
Exact source: GO:0022804
